# f11r

Organism: Homo sapiens
Source: Harmonizome dataset GeneRIF Biological Term Annotations
Set type: biological term
Association: gene-biological term associations from literature-supported statements describing functions of genes
Measurement: association by literature curation

F11 receptor. Tight junctions represent one mode of cell-to-cell adhesion in epithelial or endothelial cell sheets, forming continuous seals around cells and serving as a physical barrier to prevent solutes and water from passing freely through the paracellular space. The protein encoded by this immunoglobulin superfamily gene member is an important regulator of tight junction assembly in epithelia. In addition, the encoded protein can act as (1) a receptor for reovirus, (2) a ligand for the integrin LFA1, involved in leukocyte transmigration, and (3) a platelet receptor. Multiple 5' alternatively spliced variants, encoding the same protein, have been identified but their biological validity has not been established. [provided by RefSeq, Jul 2008] (NCBI Entrez Gene Database, 50848)

Genes (2):
F11R, ITGB3
